Organism: Homo sapiens
Source: miEAA, miRTarBase mature

microRNAs (12):
- hsa-miR-1199-5p
- hsa-miR-1225-3p
- hsa-miR-1233-3p
- hsa-miR-125a-5p
- hsa-miR-125b-5p
- hsa-miR-1324
- hsa-miR-3943
- hsa-miR-4313
- hsa-miR-4319
- hsa-miR-574-3p
- hsa-miR-6751-3p
- hsa-miR-6847-3p

microRNA set: MUM1
